HN
Homo sapiens, Harmonizome dataset COSMIC Cell Line Gene CNV Profiles

Oral squamous cell carcinoma cell line. (BRENDA Tissue and Enzyme Source Ontology, BTO_0004589)

Set type: cell line
Association: gene-cell line associations by copy number variation of gene across cell lines
Measurement: copy number variation by microarray

High copy number (16):
- LOC100507205
- LRRC4C (leucine rich repeat containing 4C)
- ZNF420 (zinc finger protein 420)
- ZNF568 (zinc finger protein 568)
- KCNU1 (potassium calcium-activated channel subfamily U member 1)
- EIF4EBP1 (eukaryotic translation initiation factor 4E binding protein 1)
- ASH2L (ASH2 like, histone lysine methyltransferase complex subunit)
- ZNF703 (zinc finger protein 703)
- ADGRA2 (adhesion G protein-coupled receptor A2)
- ERLIN2 (ER lipid raft associated 2)
- LOC728024
- RAB11FIP1 (RAB11 family interacting protein 1)
- PLPBP (pyridoxal phosphate binding protein)
- ADRB3 (adrenoceptor beta 3)
- BRF2 (BRF2 general transcription factor IIIB subunit)
- GOT1L1 (glutamic-oxaloacetic transaminase 1 like 1)

Low copy number (11):
LILRA6, UGT2B28, SIGLEC5, PRR20E, PRR20B, PRR20D, MID1, SIGLEC14, DIAPH2, PSG4, LOC284344
